# PTOV1

Organism: Homo sapiens
Source: miEAA, miRTarBase mature

microRNAs (2):
hsa-miR-378a-5p, hsa-miR-125b-5p
